Organism: Saccharomyces cerevisiae S288C
Source: Gene Ontology annotations
Aspect: cellular component
Evidence codes: IBA biological aspect of ancestor; IEA electronic annotation

Genes annotated directly (3):
- HRR25 (serine/threonine protein kinase HRR25): located in, IEA
- SPC97 (gamma-tubulin-complex subunit SPC97): located in, IEA
- SPC98 (Spc98p): located in, IEA

Genes annotated directly: is active in, IBA (9):
- STU1 (Stu1p)
- CLB4 (B-type cyclin CLB4)
- CLB1 (B-type cyclin CLB1)
- CMG1 (Cmg1p)
- BIM1 (microtubule-binding protein BIM1)
- CLB2 (B-type cyclin CLB2)
- CLB6 (B-type cyclin CLB6)
- CLB5 (B-type cyclin CLB5)
- CLB3 (B-type cyclin CLB3)

Further genes annotated to more specific terms (67):
- CBF2 (Cbf2p)
- KIN3 (serine/threonine protein kinase KIN3)
- TEM1 (Ras family GTPase TEM1)
- DBF20 (serine/threonine-protein kinase DBF20)
- NIP100 (Nip100p)
- SFI1 (Sfi1p)
- BFA1 (Bfa1p)
- DAD1 (Dad1p)
- SPC72 (gamma-tubulin complex subunit SPC72)
- CMD1 (calmodulin)
- ADY3 (Ady3p)
- CIK1 (Cik1p)
- PRM3 (pheromone-regulated protein PRM3)
- DBF2 (serine/threonine-protein kinase DBF2)
- AME1 (Ame1p)
- GLC7 (type 1 serine/threonine-protein phosphatase catalytic subunit GLC7)
- MOB1 (Mob1p)
- CDC31 (centrin)
- VIK1 (Vik1p)
- ADY4 (Ady4p)
- NDC1 (Ndc1p)
- KAR1 (Kar1p)
- BBP1 (Bbp1p)
- MPS1 (serine/threonine/tyrosine protein kinase MPS1)
- ASK1 (Ask1p)
- MPS2 (Mps2p)
- ESP1 (separase)
- STU2 (Stu2p)
- NUD1 (Nud1p)
- KIN4 (putative serine/threonine protein kinase KIN4)
- CDC5 (polo kinase CDC5)
- MPC54 (Mpc54p)
- BUB2 (Bub2p)
- CRM1 (exportin CRM1)
- CSA1 (Csa1p)
- DAD2 (Dad2p)
- BUD6 (formin-mediated actin nucleation enhancer)
- DBF4 (protein serine/threonine kinase activating protein DBF4)
- SPC110 (Spc110p)
- PFS1 (Pfs1p)
- ATG11 (autophagy protein ATG11)
- KIP2 (Kip2p)
- MPS3 (Mps3p)
- TPD3 (protein phosphatase 2A structural subunit TPD3)
- DYN1 (dynein heavy chain)
- NBP1 (Nbp1p)
- MLP2 (Mlp2p)
- KAR3 (Kar3p)
- BIK1 (Bik1p)
- CDC15 (serine/threonine protein kinase CDC15)
- HSL7 (protein arginine N-methyltransferase)
- SLK19 (Slk19p)
- DAM1 (Dam1p)
- CNM67 (Cnm67p)
- HYM1 (Hym1p)
- CDC7 (serine/threonine protein kinase CDC7)
- TUB4 (gamma-tubulin)
- NUF2 (kinetochore-associated Ndc80 complex subunit NUF2)
- SPC42 (Spc42p)
- NDJ1 (Ndj1p)
- FIN1 (Fin1p)
- KAR9 (Kar9p)
- SPO74 (Spo74p)
- CDC14 (phosphoprotein phosphatase CDC14)
- SPO21 (Spo21p)
- RTS1 (protein phosphatase 2A regulatory subunit RTS1)
- SPC29 (Spc29p)

GO term: microtubule organizing center
An intracellular structure that can catalyze gamma-tubulin-dependent microtubule nucleation and that can anchor microtubules by interacting with their minus ends, plus ends or sides.
Identifier: GO:0005815
Synonyms: microtubule organising centre; MTOC
Parent terms: is a cellular anatomical structure; part of microtubule cytoskeleton
Child terms with annotated genes: gamma-tubulin complex (3); centrosome (2); spindle pole body (69)
